Organism: Homo sapiens
Source: Harmonizome dataset PFOCR Pathway Figure Associations 2023
Set type: pathway

Genes (8):
CYLD FADD FAS GLUL PYGL TAB2 TAB3 TRAF2

Gene list: PMC3248194__F3
RIP Kinase-Mediated Necrosis as an Alternative Mechanism of Photoreceptor Death (Pathway Figure Optical Character Recognition, )
Study: PMC3248194
Link: https://pfocr.wikipathways.org/figures/PMC3248194__F3.html
